3MC syndrome 2
Drosophila melanogaster, Alliance of Genome Resources disease annotations

A 3MC syndrome that has material basis in autosomal recessive inheritance of homozygous mutation in the collectin subfamily member 11 gene (COLEC11) on chromosome 2p25.

Identifier: DOID:0060576
Synonyms: 3MC2; Carnevale Krajewska Fischetto syndrome; Carnevale Syndrome; COLEC11-RELATED CONDITION; oculo-skeletal-abdominal syndrome; OSA Syndrome
Parent terms: is a 3MC syndrome; is a ptosis; is a cryptorchidism; is a strabismus; is a Congenital Hip Dislocation
Evidence codes: IEA electronic annotation

Associated genes (2):
- lectin-22C (lectin-22C): implicated via orthology, IEA based on COLEC11 (Hsa)
- CG15818 (uncharacterized protein): implicated via orthology, IEA based on COLEC11 (Hsa)
